Organism: Mus musculus
Source: TFLink, small- and large-scale evidence (part 4 of 6)

Targets, continued:
Grpel2, Ptpdc1, Parvb, Fgf20, Sh3gl3, Usf3, Cnga3, Arhgef39, Arrdc2, Tmem278, Ank, Ptchd1, Tmem127, Bpifa2, Pcdhac2, Isx, Defb23, Ankrd13b, Mtrr, Trim39, Vmn1r203, Cdkn2aip, Shbg, Zfp354c, Synm,
Zfyve27, Tpgs1, Hist1h2ap, Acvr1b, Ntan1, Golga1, Ltf, Gng3, Map7d2, Or10n1, Rtn1, Ly6g6c, Cdk13, Eea1, Slitrk3, Zfp236, Cyp2u1, Atp5f1c, Trib2, Zbtb21, Agbl5, Senp5, Spag7, Odad4, Slco1b2,
Gstm1, Mroh4, Tlcd4, Arpc1a, Virma, Pum1, Tia1, Chst2, Cnpy3, Slc4a1, Hectd1, Pheta1, Gsg1l2, Ints6l, Cul3, Slc16a1, Prx, Zfpm1, Ovch2, Gng7, H60b, Arxes2, Krt6b, Zfp422, Rap1b,
S100a7l2, Fmnl2, Sh2d4a, Auh, Piwil4, Abcf1, Zfp398, Adgrb2, Cacng1, Sack1a, Mesd, Washc4, Gm10491, Il5, Rtn4rl1, Trav1, Nrg3, Htr2c, Zkscan14, L3hypdh, C1qtnf12, Rab26, Cacna1e, Fam3b, Hsd17b3,
Ly6g6f, Dmrt3, Polh, Asns, Cav1, Cep131, Arid3b, Tfpi2, Cxcl16, Steap2, Tmem53, Poglut3, Dync1li1, Rxrg, Mrpl24, Tmtc1, Marchf7, Nudt5, Hoxc5, Rem2, Gm5089, Nrk, Mmp21, Macir, Reg3a,
Ptprs, Ctdnep1, Bloc1s3, Unc5b, Cdc42ep3, Cep170, Nkapd1, Or10g1, Prorsd1, Or7e168, Chchd4, Elfn1, Nt5c2, Ly75, Garin3, Pfas, Ccdc28a, Camk2n2, Tox3, Psmb6, 4930447A16Rik, Txndc11, C7, Psd2, Avpi1,
Ighv12-3, Esp8, Spryd4, Tap1, Grin2b, Pimreg, Polr2g, Mmp11, Pim3, Krtap19-2, Prom1, Gm14305, Slc27a5, Atp1b1, Pgap3, Rspo3, Mthfd2l, Ahdc1, Hycc2, Cxcr6, Diaph2, Gatc, Creb3l3, Plb1, Magoh,
Selenoh, Cd300lf, Cgn, Ryr2, Or4a2, Rilpl2, Tstd2, Tmem154, Or52n4, Rbms1, Trbv5, Slc6a16, 1700018B08Rik, Vmn1r70, Zfp819, Rexo4, Tamm41, Dcps, Polm, Or6c88, Crp, Ncald, Eqtn, Krt34, Rnf123,
Dmac2l, Zfp57, Taf5l, Lsm3, Arhgdia, Plch2, Foxn4, Apob, Alox12, Trav7d-5, Plekha2, Tmem87a, Ntpcr, Myb, Tmem106c, Or2n1b, Calr3, Or5w11, Morf4l2, Zfp541, Ydjc, Ccdc92, Dnaaf19, Taar6, Or6c5,
Ppp1r36, Or52m2, Pde8b, Zfp13, Smim5, Ptchd3, Csnk2b, Ccl26, Smad6, Emc8, Oxgr1, Egfem1, Arl6ip4, Asb3, Opalin, Sorcs2, Syf2, Cerk, Numb, Mrps15, Ptk2b, Inhca, Slurp1, Naalad2, Ppm1n,
Nsun5, Fbxl13, Hoxd3, Pinlyp, Vps37c, Rcor3, Lce1g, Zbtb7a, Wdr24, Itga2b, Krtap2-22, Sclt1, Htra4, Fstl5, Olig2, Rtn4r, Rfx5, Lrrc4, Kat7, Popdc1, Acp5, Muc19, Pid1, Ssu2, Ppa1,
Tex24, Tnr, Racgap1, Plec, Pcbd1, Adamts4, Nol6, Rab9, Marveld2, Ppfia4, Rbm7, Smarcd1, Pcdhb11, Slc35a2, Map3k6, Actl6b, Or6c201, Nars2, Cutal, Lcp1, Xxylt1, Cct7, Traf1, Nipsnap2, Sergef,
Lsm14b, Aldh3a2, Stum, Zfp827, Cdc27, Zfp976, H2ac13, Brd9, Cmklr2, Lsg1, Rbfox2, Wnt11, Adat2, Rpl10, Atcay, Coq2, Pde1b, Dapl1, Canx, Lrrc3c, Zfp811, Ranbp3l, Rps24, Pcdhb18, Kdelr1,
Trpm4, Ptch2, Enthd1, Plekhm1, Mis18a, Dstn, Trp53bp1, Mall, Tbc1d23, Atp5f1d, Or4a77, Aacs, Pgm5, Fryl, Enoph1, Dpy19l1, Plekhb2, Fscn2, Lhx2, Abce1, Eif2b3, Zswim8, Mcm6, Ak9, Rabep1,
Or5w12, Or10d1b, Gm6034, Hibch, Gm12888, Fut8, Chst5, Igfbp7, Rhoc, Ms4a6d, Sult1d1, Zmat1, Necab1, Cyhr1, Rsbn1, Gpr107, Ltbp1, Edf1, Rab6b, Timeless, Ppme1, Scn7a, Hoxc11, Ralgps2, Ranbp10,
Dipk1b, Or1j16, Tmem217, Timm8b, Gk, Nek8, Icmt, Thoc3, Ephx4, Or5g23, Mrps6, Sftpc, Borcs8, Trhde, Srd5a3, Mterf4, Gpat4, Ppp6r1, Serpina3f, Tmem204, Nr0b2, Exo5, 4930447C04Rik, Airim, Usf1,
Sh2d4b, Gpbp1l1, Cops5, Bcl2a1c, Zfp189, Clec2i, Gm10775, Dglucy, Krit1, Usp4, Cspg5, Tmub1, Rpl7l1, Tsnax, Pdcd2, Ly6a, Pdf, Ireb2, Ror1, Agfg1, Nop56, Ccdc178, Zfp992, Slc12a6, Clstn2,
Adra2c, Ppfia2, Ccser1, Spink14, Prmt3, Apon, Rfc1, Ltbp2, Ccdc141, Nudt19, Ephb3, Spred1, Naaladl1, Zfp281, Cd8a, Sav1, 2510039O18Rik, Arhgap31, Tap2, Foxa2, Vdac1, Akip1, Akap17b, Psmf1, Rag1,
Slco1a1, Glyat, Tas2r40, Dnajc28, Adgrg2, Batf2, Dtd1, Psmc5, Mast1, Got2, Ccdc83, Vwc2l, Ccdc43, Fus, Ptger2, Sprn, Or5au1, Rec114, Nubpl, Zfp235, Zfp735, Areg, Enah, G6pc3, Adgrg6,
Scrib, Trbv12-2, Hamp, Ddi2, Exoc6, Slc29a4, Snap91, Vash1, Ddx3y, Asic1, Bzw1, Hapln1, Smarcd3, Il12a, Snrpd3, Wdr47, Dusp8, Liph, Trbj1-1, Tmem242, Armcx2, Prps2, Adrb1, Pmel, Cpsf4l,
Cst3, Swsap1, Rps15a, Hectd2, Ccdc32, Sugp1, Klk10, Ythdf1, Adck2, Tpbpa, Lrrc61, Or8g2b, Sec11a, Tsnaxip1, Nip7, Samd12, Tube1, Hyal5, Hebp2, Cers3, Tmem256, Gstp3, Spint5, Snrpe, Kremen1,
Ell, Utp14b, Hmg20a, Fxyd7, Fbxo2, Zfp563, Prss43, Capn9, Tekt3, Mlc1, Tcstv6a, Marveld3, Ubp1, Ptprg, Chchd6, Cabin1, A930002H24Rik, Epha8, Ldah, Cd86, Psmc3ip, Tmem190, Prss30, Pomk, Usp54,
Prdm6, Ube2w, Gtf2h3, Grin2a, Fam169b, Flii, Tex54, Spink10, Acox3, Dok1, Herc2, Vma12, Selenov, Rasl11a, 8030423J24Rik, Pde5a, Irx5, Telo2, Sult1e1, St14, Ccdc122, Hoxa6, A730071L15Rik, Or8k53, Ergic2,
Mterf3, Cav2, Prtg, Acot10, Usp3, Cask, Mkln1, Zfp148, Parp16, Lyn, 9330182O14Rik, Tmub2, Nbeal1, Micos13, Gm3667, Sh3bp2, Gpr137b, Ezh2, Ucp2, Lelp1, Cybc1, Gpha2, Arsa, Ift56, Tmem63a,
Trpc7, Efna2, Ip6k2, Trpv4, Nucb1, Endog, Ccdc93, Tsen34, Aire, Rnf157, Cdkl2, Prss46, 1700010I14Rik, Cyp4f15, Or1e23, Adcy10, Fndc11, Fam3c, Cbln2, Tas2r140, Lhfpl1, Accs, Ylpm1, Abcf2, Ccdc14,
Trav19, Coprs, A330017A19Rik, Armc8, Cyp8b1, Ankrd66, Arhgef9, Kdr, Pgbd1, Gucy1b1, 4921517D22Rik, Usp17lc, Tcirg1, Svil, Tspan14, Mrnip, Pate5, Slc10a1, Pcdha8, Mapt, Phb2, Or8b12, Ufsp1, Ifrd1, Palm,
Vmn2r7, Hpcal1, Fam47e, Ap3m2, Or4k15c, Dhtkd1, Tgif1, Hdhd2, Aebp1, Hspb3, Pias4, Defb34, Gm10719, Med16, Fbxo5, Gpx7, Jmjd6, Podxl, Abcb9, Mthfd1l, Ptpn20, Crlf3, Gcn1, Wdr82, Cox8c,
Slc6a9, Ighj2, Trmt1l, Nudcd2, Pmp22, Nol3, Tmem116, Mfsd1, Ramac, Usp29, Cacybp, Dbr1, Prcc, Iffo1, Ccna2, Rnf224, Stox2, Gypc, Eri2, Ms4a3, Abca6, Mrps18c, Eri1, Fam204a, Slc27a4,
Gm10604, Fmo4, Rbis, Rhbdd3, Acap3, Trpm8, Zfat, Zfp386, Tmem82, Wnt8a, Capn15, F12, Zfp111, Thsd4, Cnot11, Nupr2, Klhdc3, Col16a1, A930003A15Rik, Sh3glb2, BC049762, Or1e34, Serpinb12, Hcls1, Cypt14-ps,
Defb33, Tigd3, Traj15, Lzts2, Ppil1, Slx4, Macc1, Ercc4, Hvcn1, Romo1, Lcn2, Slc5a1, Prl7c1, Slc60a2c, Tmco4, Cd81, Banp, Or8g27, Brwd3, Mad2l1bp, Sh3rf2, Pwwp2a, Enpp3, Sh3bgrl2, Taf10,
Igkv6-32, Ptprm, Crlf2, Aprt, 5730507C01Rik, Cptp, Tmem221, Lrtm2, Smim12, P4ha2, Mpp2, Gpr45, Dpysl3, Trav9d-1, Usp17ld, Ptprcap, Garnl3, Acad9, Eef2, Gcsh, Rnf19b, Rell2, Cdk2, Mcam, Ints2,
Septin4, Kri1, Fbxo6, Slc29a2, Rad18, Inpp4b, Lipa, Arpc1b, Elmo2, Vxn, Selenon, Senp7, Msh4, Lrrc2, Ppm1f, Gp9, Map4k1, Spx, Fbxw2, Rpe, Traip, Phf7, Cysltr2, Nbl1, Ceacam9,
Gng2, Exoc7, Akap8, Mvb12b, Kdm3b, Ffar3, Frat2, Ccnl1, Sofu1, Pacs1, Wdr35, Cfap20dc, Opn1sw, Tmem101, Stoml2, Gm26741, Stoml3, Ache, Pcdhgb7, Brinp2, Map3k13, Mat1a, Sphk1, Clpsl2, Ubqln1,
Vars1, Fastkd3, Gphb5, Slc35b1, Ssb, Tmem52, Enpp6, Fgf22, Arhgap1, Ric3, Vmn2r15, Cimap3, Abhd12b, Tekt5, Chil6, Clec2h, Phf11a, Slc43a1, Apbb1ip, Mtss1, Cog3, Bak1, Plscr3, Ngdn, Dcpp2,
Or2p2, Or2v2, Pax6, Gm10663, Gm13043, Glod4, Lrrc58, Cnn2, Gsta4, Treh, Grp, B230104I21Rik, Btaf1, Riok1, Cacna1b, Chrna1, Galm, Smpd4, 4933402J07Rik, Nos2, Tac2, Mfsd12, Kif7, Tmem86a, Galnt13,
Rufy1, Runx3, Psmg2, Catsper4, AU040320, Gjb2, Mtnd2, Zbed3, Cdh3, Slc5a2, Gsdma2, Pak3, Fam76a, Chil3, Gm20431, Cers5, Lefty1, Gcc1, Dgat2, Nat9, Yif1a, Klhdc1, Tsr1, Psmd1, P3h1,
Nova2, Traj23, Qrsl1, Scnn1b, Taf7l, Lima1, Tmie, 9530068E07Rik, Adam39, Usp15, Skint6, Lrrc43, Plp1, Fzd9, Rragd, Zfp949, BC051665, Thumpd1, Nptx2, Eif4e1b, Fmn2, Septin11, Pramel1, Grk3, Ppp1ca,
Zfpm2, Vangl2, Cox8a, Tango6, Pcdha5, Insrr, Hyi, Plcxd2, Tspan11, Hexb, Plekha4, Hormad1, Obscn, Col26a1, Tbc1d19, Afap1l2, Srxn1, Arhgef33, Ca15, Ctso, Fnip1, Aqp1, Pml, Or4c127, Nme9,
Elp3, Ciapin1, Krt20, Ifitm2, Spata13, Or10g9, Zfp457, Alg8, H2-Q10, Kcnc3, Tom1, Crk, Shmt2, Mcm10, Ppp2r3c, Sppl2a, Armcx6, Btf3l4, Gm10135, Alpk1, Ndn, Pcdha11, Prpf38b, Slc6a21, Hoxd10,
C1qb, Prl2c1, Mark2, Nsmce4a, Ighv5-9, Mtmr14, Tmem176b, Tmem69, Sfxn5, Radil, Tmcc1, Inka1, Zfp362, Agap1, Dio3, Atg4d, Ncaph2, Fam151b, Dnah7c, Afm, Cd80, Slfn1, Pomgnt2, Ccr1, Blmh,
Csn2, Creb3, Slc5a4b, Ppp4r1, Rab3gap1, Nwd1, Hyal3, Chrdl1, Or13e8, Wdr86, Ushbp1, Cldn12, Trmt11, Tbc1d15, Sh3pxd2b, Vkorc1, Vmn2r112, Cped1, Gng8, Pde4dip, Anks1, Tm9sf2, Noc2l, L2hgdh, Ubald2,
Vmn1r31, Mvk, Mx2, Tdg, Gm3336, Tcf7, Cdh4, Dll1, F2rl3, Btbd19, Dennd1a, Ttll3, Prss57, Ctsll3, Kti12, Jarid2, Vmn1r218, Col14a1, Slc38a3, Cnp, Svip, Fdx2, Tmem129, Lemd2, Zpbp,
Or2y8, Carnmt1, Ces1d, Nms, Lsm5, Fut10, Hprt1, Slc5a5, Cacna1g, Spata25, Lce1l, Or5d3, Spry4, Zdhhc7, Slc15a1, Fgfrl1, Crygd, Gm5784, Klf17, Zfp820, Prm3, Mul1, Pex3, Ppp2r5b, Pigo,
Selplg, Duoxa1, Nipal1, Kctd20, Ncor2, Pstpip2, Lgmn, Tpd52l2, Slc26a2, Anks3, Myg1, Glra1, Chrna7, Syvn1, Bcl11b, AI182371, Myog, D630036H23Rik, Pcdh9, Usp44, Got1, H2-Q2, 1700003H04Rik, Ppargc1a, Kcnh5,
Ndufa5, Scn11a, Golga4, Gtf2a2, Pdzrn3, Cldn15, Extl3, Fam98c, Dusp12, Spns2, Mybphl, Ufc1, Mettl9, Kcnj10, 2310061I04Rik, Tnpo2, Eif1ad, Khdc3, Adh6b, Aph1c, H2-K1, Or10al3, Obp2b, Vmn2r23, Selenot,
Pitx2, Fsd1l, Plxna1, Uck2, Gen1, Fbll1, Upk1b, Pla1a, Cutc, Ciroz, Gimap5, Toe1, Ulbp1, Ankub1, Puf60, Fcgr4, Cyp4f16, Fech, Klhl24, Fbxl20, Mppe1, Stx4a, Folr2, Tcea3, Mydgf,
Kcnj12, Tor3a, Col5a3, Ly6c2, Gpaa1, Atoh7, Pnma1, Chrna4, Grk4, Snx24, Tsg101, Bet1, Akt3, Atoh8, Tchhl1, Rassf1, Hsh2d, Haus7, Or51g1, Or2b6, Ldlrad1, Ccdc169, Rasa2, Tex53, Ttll6,
D8Ertd738e, Zfp217, Krt31, Atg16l1, Il3ra, 1700069L16Rik, Ip6k1, Mccc2, Or6b13, Arl6ip1, Tubd1, Itpka, Chchd5, Zfp575, Flot2, Zfp345, Nmur2, 4932414N04Rik, Dzip1l, Rnf113a1, Bricd5, Ppp6r3, Abcb7, Kat2b, Krtap5-1,
Mlkl, Igkv1-117, Trim15, Tnfrsf8, Morn1, Acsf2, Med8, Riok2, Aar2, Cyp3a59, Myl3, Unkl, Moap1, Rorc, Hoxc13, Atp1b3, Tcp11l2, Npr2, Fnta, Vta1, Ets1, Rffl, Acbd6, Epm2aip1, Eloc,
Pygo1, Apex1, Prrt4, Ndufb3, Tox2, Thnsl2, Metrnl, Nedd4, Tcf25, B3glct, Oosp2, Syt16, Asb2, Tcaf1, Rbpjl, Gm525, Tex22, Stmnd1, Hrh2, Epb41l5, Arl8a, Hnrnpm, Hsd17b11, Rps19bp1, Tmem17,
Col6a6, Pls1, Ccl4, Klhl6, Mbtps2, Vcf2, Zfp263, Dao, Dock5, Nxpe2, Pnma6e, Spag8, H2ac6, Pcdhb20, Timp4, Acyp2, Iqsec2, Ndufb11, Gucy2c, Usp51, Camk1g, Atg3, Gsr, Cpxm2, Or10a3b,
Eef1akmt1, Ighv3-1, Trdn, Csdc2, Msantd2, Minpp1, Psen2, Tmprss9, Grk5, Ccdc86, Cyp1a1, Erlin2, Hipk4, Prpf38a, Hp1bp3, Smim30, Igkv3-1, Suox, Gpr62, Rab30, Mpdz, Trpc2, Zfp410, Fau, Zfp746,
Pacrg, Cntn6, Tmem183a, Endod1, Cfp, Il18r1, Capns1, Vmn2r22, Ttc21a, Psap, Sdcbp2, Or4a79, Pisd, Or51aa5, Mrgprg, Rundc3b, Lrpprc, Nek11, Gkap1, Rccd1, Cnnm3, Napb, Ctnnb1, Gnb1l, Rims2,
Tie1, Gulp1, Steap1, Izumo2, Dram1, Gm10985, Slc15a3, Bcl9, Clca3b, H2-M3, Trio, Slc49a4, Enpep, Rnf25, Sod2, Mgme1, Taf3, Rpl5, Serpinb3c, Atad5, Neurog3, Or5p70, Edil3, Kansl2, Vrtn,
Hdac8, Cacna2d2, Stil, Spmip7, Rhobtb2, Ankrd33b, Gm49342, Zfp536, Pdgfa, Tlr4, Tmem59l, Cln5, Plin4, Dusp26, Krtap17-1, Zfand2a, Mrps2, Rnd2, Marchf3, 1810049J17Rik, Srsf6, Mrgpra6, Cstf1, Muc5b, Or2h15,
Fam161a, Rps2, Ten1, Glipr1l2, Tm4sf1, Coq6, Gpr158, Gemin5, Cyp4f13, Ly6h, Gckr, Rab12, Plekha1, Sh2d5, Dab1, Zfp160, Kifbp, Cd209g, Uaca, Prss59, Mterf1a, Scd1, Lrp2bp, B130006D01Rik, Fstl3,
Bex3, Fndc3b, Snap23, Rad23a, Rbl2, Il6st, Bmp2k, Gatb, Fbxw21, Rtl1, Cyp3a11, Cntn5, Clstn1, Tal2, Amotl2, Trbj2-3, Ugt2b34, Chmp3, Aoc1l3, Sct, Prickle2, Mfsd2b, Id3, Plekha8, Ptpro,
Gzmm, Gpx8, Rapsn, Bola2, Slco1c1, Gosr2, Ankrd35, Drg1, Or5h23, Ptprr, Rhbg, Or56a4, Qpctl, Ric8a, Atp2a3, Dnase2a, Pcdh10, Ctps1, Myo5a, Afg3l1, Cpeb1, 1600014C23Rik, T, Tff2, Tent5d,
Ighv1-61, Fbxl22, Snx17, Nars1, Or8g36, Erh, Nosip, Tmem87b, Polk, Cdk5rap1, Chic2, Prss51, Hecw2, Soat2, Vars2, Trim65, Nup88, Pde7b, Zfyve19, Tmem88, Apobec1, Tmem202, Rab21, Ace, Sdr9c7,
Qpct, Trpv1, Trim30b, Vmn1r56, Plekhf1, Nfs1, Bckdk, Plekhg5, Lnpep, Lrrc57, Gsdmd, Cdh7, Cenph, Gal3st2c, Abca12, Nfya, Coxfa4l3, Rab3ip, Akr1b10, Vil1, Wdr72, Btrc, Cnga1, Cabp1, Pak1ip1,
Alx3, Ccdc50, Ehd3, Nubp1, Dach2, Iqgap2, Trp53bp2, Arid4a, Cdx4, Magi2, Sipa1l1, Samd9l, Vcan, Memo1, Ier5l, Lhfpl4, Cspg4b, Lcorl, Vangl1, Mrps18b, Sycp1, Dhrs7, Ighv1-53, Man2c1, Smim31,
Gadd45gip1, Cps1, Teddm1a, Tm2d2, Polr2k, Psmb8, Lbx2, Psmb3, Kbtbd12, Gpr160, Gmpr, Fam13b, Irs1, Lmbrd1, Adgrv1, Chst12, Jchain, Csrp1, Pcdha7, Trim66, Rgs10, Or10ak11, A630010A05Rik, Gna13, Thrap3,
Dock1, Nlrp1b, Slc25a14, Lrrc4c, Dynlt5, Rgs1, Dag1, Wdpcp, Gsap, Tmem151a, Polr2m, Ush1c, Or9k7, Ccn2, Tmem225, Smg1, Sit1, C2cd2l, Chmp6, 4930553M12Rik, Ptprt, Fam174a, Prep, Armc9, Il10rb,
Trpm7, Rd3, Cenpt, Pds5b, Cd83, Sparcl1, Gm28230, Cnpy4, Cep120, Pde6a, Elmod1, Katnip, Rnf152, Zbtb4, Dlg4, Nscme3l, Ddr2, Iglc3, Hip1, Slc11a2, Stk32a, Lrp10, Msl2, Emp2, Rnf26,
Nat8f1, Alox12b, Rimbp2, Sstr5, Abcb11, Dcbld1, Ptgs1, Igbp1, Ppp1cc, Cyp2r1, Hes1, Crebl2, Cd33, Sorbs1, Klkb1, Prtn3, Sema3c, Dusp7, Stpg4, Ubl3, Gpr171, Znrf1, Stat5b, Or10aa1, Dnajc7,
Kif1b, Sars1, Apba2, Ifit1, Ccdc159, Kcnab1, L1cam, Golga2, Cep57l1, Inha, Abca4, Rtel1, Defb43, Tomm5, Gm21974, Lypd10, Slc66a3, Szrd1, Hbegf, Exog, Cfh, Zfp810, Cap1, Rbmx, Fmn1,
Stk33, Dennd4c, Kctd8, Fbxw15, Carf, H2-Oa, Erc2, Mmaa, Irak3, Hdac1, Sik1, Fzd7, Dusp2, Aldoart1, Stk11ip, Timp3, Cfap77, Grsf1, Bmpr1a, Cmc2, Praf2, Wnt7b, Frrs1, Uba1, Cd300lg,
Coa5, Stx1b, Pdss2, Cpap, Alas2, Adtrp, Ubr4, Tmem252, Cyth2, Mro, Akt2, Cnot6l, B3galnt1, Tbx19, Wdr17, Fut9, Pih1d1, Gas7, Hephl1, Bahcc1, Zfp1004, Cnn3, Gm4131, Ube2e3, Zmynd10,
Zbtb41, Rhod, Elavl1, Or52s1b, Asgr2, Prpf19, Hsd11b2, Lbh, Slc16a2, Pfkfb2, B3gat3, Sema4d, 9130008F23Rik, Gm21983, Clec4n, Htr1d, Tubb2b, Igkv8-24, Ccdc15, Tert, Smarcd2, Or10a49, Kcne1, Cntnap3, Rassf9,
Atp1b2, Or2d4, Ddx51, Dnmt3l, Glrx2, Gm10190, Ly6m, Dennd4a, Lrba, Hbq1b, Cyp3a13, Rsph10b, Agtr2, Scyl1, Chadl, Tubg1, Zfp286, Wdr4, Cngb1, Tpp1, Rpl39l, Dpys, Spout1, Vmn1r53, Zfp354b,
Ldc1, Zscan5b, Mob3a, Pola1, Litafd, Creb5, Slc25a16, Pigyl, Pate12, Fam90a1a, B230307C23Rik, Rps10, Rnf144a, Cebpb, Pald1, Il21r, Jazf1, Ifit1bl2, Islr2, Ttc41, Vmn1r49, Tst, Or10p22, Cdh20, Rrp8,
Zfp207, Rab33b, Mmp16, Klb, Cd300a, Gabre, Ahsg, Dop1b, Ccl9, Ifi204, Gm14393, Dcaf5, Fhdc1, Coq7, Zfp85, Lck, Cyp17a1, Poglut2, Asb18, Meiob, Pes1, Gm15446, Phf14, Isl2, Khnyn,
Ldlrap1, Fdx1, Zp1, Ranbp17, Ifi205, Igkv1-35, Tubb6, Pgam2, B4gat1, Pcgf3, Gm10754, Pik3cb, Rfx3, Pnpt1, Plxnd1, Serpinb5, Mtres1, Pdk2, Ina, Arc, Ror2, Dctn3, Tsga10, Eif2s3x, Cep78,
Or7e169, Or6b2b, Nudt22, Tmsb15a, Haus4, Smpd3, Map3k5, Fam43a, Vmn1r68, Kntc1, Slc34a2, Muc6, Chst10, Rmdn3, Wdr59, Fbxo16, Doc2b, Cep76, Scn2b, Or4c123, Gcsam, Il1f10, Ptpn2, Kcnn4, Zfp981,
Cisd1, Manf, Zbtb32, Sec16b, Traf3ip3, Mtpn, Tas2r41, Foxo3, Pex11g, Gstm3, Pabpc1, Riox1, Prss8, Duxf3, Pdp1, Letm1, Igf2r, Fam229a, Nfia, V1rd18, Snrpb2, Sytl2, Cxcl13, Flnb, Ccdc138,
Slc25a54, Phlda2, Kcng4, Ormdl3, Sdr16c5, Map4k4, Osbpl10, Polq, Arid1a, Srpk2, Gm5108, Zfp874b, Dock7, Krtap14, Ap5s1, Antxr2, Dmrt2, Tspan2, Smyd1, Rfesd, Ecrg4, Nostrin, Zfp473, Calm2, Fndc3c1,
Mas1, Zfp943, Dele1, Rad54l, Allc, Has3, Dnajb5, Aldh1a7, Hspb9, Rraga, Auts2, Gngt1, Trpt1, Kcnk1, Nsmce3, Phyhd1, Hnrnpk, Ptpn21, Rac3, Cpeb4, Rmi1, Adrm1, Gm4894, Psmb9, Map1b,
Or8g33, Serf2, Klc2, Alg3, Kdm4c, Madd, Krtap28-13, Crot, Eml5, Septin6, Sp7, Phxr4, Trappc10, Dnajc18, B630019K06Rik, Ak6, Fgf15, Rnf19a, Fbxw8, 9330161L09Rik, Xpr1, Nxf1, Idh2, Cnpy1, B3gat1,
Vmn1r172, Scly, Gtf2ird1, Ifi47, Polr1f, Fermt3, Gstz1, Ankrd34a, Zcchc10, Specc1, Elk1, Ccr10, AI606181, Tcn2, Tmem39b, Ednrb, Prrg3, Zfp26, Zscan20, Ighv7-1, Tgfb1, Zfp329, Zfp112, Or10j7, Mtnd5,
Mrpl28, Gpat2, Iqch, Egr3, Ablim2, Pafah1b3, Rpl23a, E030030I06Rik, Tmem151b, Ilf3, Nkiras1, Sox12, Txk, Fgf6, Khdc4, Ctf2, Xrn1, Samtor, Duox2, A1bg, Trp53rka, Arhgap44, Yap1, Nfe2l3, Tktl2,
Or12d15, Cplx1, Ppp2r3a, Trbv13-3, Deaf1, Pcdhb2, G6pc1, Prdm12, Dnajb12, Ramp2, Gm10203, Mov10l1, Dapk1, Siah1b, Dxo, Cep85l, Ighv1-47, Gatm, Prdx1, Por, Cygb, Krt4, Pik3cg, Musk, Rfc4,
Tbcb, Degs1, Lix1l, Grm4, Rnf182, Iqcj, Dnm2, Cnr2, Prkacb, Amd1, Atg2b, Paqr9, Lztr1, Vmn1r209, Pex6, Zfp319, Qsox1, Orc5, Ypel2, Trpc3, Zbtb33, Dbx1, Fetub, Thnsl1, Mapk8ip2,
Sgpp2, Rab18, Ndufv1, Lrrtm1, 9030624G23Rik, Zfp599, Tm4sf4, Zfp523, Ulk4, Sec61g, Cnot2, Sh3bp1, Dpep2, Slco4c1, Dok2, Zc3h7b, Zfp941, Tmem243, Fbxo8, Gm17428, Nelfcd, Fbh1, Skor2, Adam5, Gm10382,
Pbp2, Pter, Fgfr3, Panx2, Ppp3r2, Litaf, Slc9a9, Or2w1, Emc1, Acox2, Pigt, Papolg, Irgc, Rbm8a2, Adgrf2, Dock4, Wasf2, Ncbp2, Rab6a, Ctrb1, Deup1, Trim6, Rngtt, Acaa2, Fxyd2,
Naxd, Slc1a3, Taf4b, Nrsn1, Crisp2, Trav9-1, Arpin, Ddx19b, Rabac1, Lat, Dmtn, Eef1b2, Dok7, Gm2237, Dnaja2, Pigb, Zc2hc1c, Ankrd63, Akr1c20, Cd300c, Maged2, Ctsc, Rab1a, Casp3, Mxra7,
Agr3, Xaf1, Apoh, Samhd1, Kctd18, Spns3, Zfp865, Vsx1, Pax1, Gm17581, Suclg2, AW146154, Coil, Tagln3, Ferd3l, Map3k20, Dnah3, Dapk2, Orm1, Elovl6, Gzma, Igf1, Ppp1r14b, Twist1, Tceal9,
Cdc42, Eif3i, Susd4, Fbxo15, Rnf20, Fam131a, Klhl42, Cxcl1, Tnfrsf14, Sox21, Mdfic, Igkv6-25, Epc1, Edem1, Cfl1, Neurl3, Kctd6, Slc26a1, Rpl37, Trim68, Slc9d1, Irag1, Unc5c, Skic2, Tdpoz2,
Ccdc190, Vmn1r30, Tekt2, Pgk1, Tnrc6a, Rabep2, Mfge8, Prkcsh, C1qbp, BC016579, Slx1b, Mecr, Tex101, Or11l3, Igfbp3, Opn4, Agps, Prg3, Tacstd2, Adam32, Fbxl5, Cgref1, Armh4, Dbh, Rara,
Scn9a, Slamf9, Tmcc3, Kyat1, Dnhd1, Erc1, Klrb1c, Or6z7, Farp2, Wiz, Tbpl1, Zfp513, Zcchc9, Tmem201, Zfp397, Kazald1, Txn2, Adcy7, Usp21, Atad3a, Zcchc8, Ddn, Qtman, Med4, Mccc1,
Glmn, Saraf, Or8b41, Slc26a5, Gck, Smpd1, Vegfd, Ppif, Enpp5, Rps27a, Gm14137, Rasal1, Ndfip1, Wfikkn2, Prl8a9, Myo7b, Bag6, Ndufb4, Nelfa, Slc33a2, Pigr, Spry2, Ccdc3, Dnah10, Fcgrt,
Shisa4, Gfra4, Paqr6, Lrrc36, Coro2b, Abcg4, Kifc3, Pcdh17, Cdk5, Aqp2, Ube2v2, Foxg1, Nfkbia, Bnip3l, Isl1, H2bc22, Zfp1003, Inppl1, Aox1, Xirp1, Vmn2r17, Sulf1, Rpl13a, Ctsq, Tceanc,
Fgf14, Fbl, Plag1, Rfx4, Zbtb5, Polr1c, Chd9, Brms1l, Pts, Coq10a, Klf16, Nedd8, Ptger3, Trabd, Gphn, Lamtor1, Ttyh1, Or1j13, Fbxw27, Trim32, Tasor2, Rubcnl, Hmx2, Copg1, Smu1,
Gm17542, Vmn1r67, Actn4, Hs6st2, Zfp58, Pa2g4, Rnf139, Ubc, Dnajb1, Get3, Tmem128, Fgf10, Rrh, Ifi211, Msh3, Hnrnpu, Fabp9, Asphd1, Nfkbiz, Rab15, A830082N09Rik, Gpr68, Mdh1b, Mrpl52, Pgap4,
Unc93b1, Trav3-4, Abcb4, Gapdh, Park7, Spats2, Gsdma, Or4c99, F11, Keap1, Neb, Acsl3, Scube1, Zer1, Tmem63b, Gtf2e1, Tomm20, Ccdc82, Ca9, Leprotl1, Phc2, Gm3086, AI854703, Sirt3, 1700129C05Rik,
Snu13, Zfp952, Cd96, Gpatch3, Lypd9, Sh2d1a, Dbn1, Col6a3, Avp, Stag1, Hpse, Nr1h3, Trbv14, Cilp, Pi15, Dgka, Atp9a, Glmp, Ldhc, Sirpa, Mroh8, Itk, Saxo5, Gtf2b, Zfp609,
Gja4, Cnot7, Adgrg1, A730049H05Rik, Samd7, Ctnnd2, Tmem97, Ndufs1, Ipo5, Ifna11, Cyp26c1, C6, Lgals2, Il15ra, Hax1, Dcaf4, Cldn24, Clxn, Best1, Rif1, Fam209, Ercc6, Cpne5, Trappc13, Mapk13,
Cfap157, Cyp2j9, Kiz, Stpg2, Ms4a4d, Or10j2, Or4a67, Ubb, Il13ra1, Acvrl1, Slc10a3, Chrnb3, Insr, Hnrnpl, Chpt1, Mettl16, Krt18, Ppic, Gpr20, Ppt2, Slc30a1, Zfp709, Ppp1r11, Rbm44, Tdrd1,
Rpa3, Retreg2, Trappc8, Trav4-3, Ajap1, Btbd18, Ftsj3, Sult5a1, Trdv2-2, Khdrbs1, Atat1, Lrrc10, Pcbp2, Or52a24, Bnip5, Mansc1, Adnp, Flvcr2, Wdr36, Rere, Fam229b, Prpf18, Tyk2, Arl2bp, Or52e4,
Ube2k, Col4a1, Fpr-rs7, Hoxa3, Trnau1ap, Mark1, Slc13a5, Cyb5d2, Arhgap26, Dnajc15, Dusp16, Pdcd6ip, Igkv13-84, Golm2, Plaur, Myt1l, Zkscan5, Or1j12, Foxa3, Cpn1, Sspo, Safb2, Slc22a27, Ndrg2, Sqor,
Or6c215, Hspb8, Pik3r4, Rpl10a, Fubp3, Ufsp2, Tlk1, Inpp5d, Rictor, Zfp688, Pycr1, Atp2b2, Gorab, Prdm10, Thop1, Evx1, Evi5, Copb2, Pofut2, Tbl3, Sri, Oaf, Lman1, Vmn2r60, Acd,
Kremen2, Pnmt, Kctd21, Pibf1, Bpifa5, Rapgef6, Gabpb2, Unc50, Cops6, Ckap4, Tlr11, Or7g20, Daw1, Kifc5b, Agpat4, Napg, Pkib, Alkbh6, Casr, Ppard, Gm21798, Prok2, Chrnb1, Mex3b, Glb1l,
Ttpal, Nipsnap3a, Rtn4, Rangap1, Tmem51, Csgalnact1, Rtca, Nell2, Myom3, Clec4d, Ankrd17, Hsd17b1, Map3k7cl, Dld, Zfp958, Il4i1, Igsf10, Stt3a, Gfral, Camk2d, Rbm27, Stx2, Efhc2, H1f6, Tbca,
Gimap8, Etfb, Suz12, Dpp8, Znhit2, Camkk1, Cpox, Metap1, Prmt6, BB014433, Frs2, Lmln, Prr35, Mmgt2, Dynlrb2, Pilrb1, Gtf3c3, Rfpl4, Tpd52l1, Vamp5, Emilin3, Cldn8, Nhlrc2, Smpd2, Slc39a5,
Rnase2a, Wdr12, Prlhr, Mocs3, Or4k2, Pdcd5, Rp2, Nucks1, Hsph1, Wasl, Snx19, Lrrc72, Fam169a, Cdc123, Dyrk1b, Tigd5, Sox18, Atp6v1f, Loxl1, Elavl3, Tmem150a, Spmip2, Parva, Iglj1, Ythdf2,
Rps16, Shoc2, 4930595D18Rik, Shank2, Tmem217b, Or13a1, Fmo3, Phkg2, Comt, E2f1, Sgo2b, Ephb4, Ipo8, Hcar1, Pepd, Ryk, Sash3, Dpy19l4, Klhl38, Smg9, Gtf2h5, Fhod1, Vps37b, Gm11099, Pcnt,
Sack1b, Trip4, Syncrip, Gm9925, Spinkl, Hnrnpf, Lage3, Tceal6, Rapgef4, Oxct1, Polr3d, Hsf4, Brip1, Pdlim4, Rad51ap1, Tlx3, Vamp3, Lrrc34, Tnfaip8l3, Sbf1, Nop2, Ankle2, Pla2g4d, Atm, Mucl3,
Sf3b5, Zbtb14, Zfp773, Gss, Tescl, Utp14a, Casp6, Cd209d, Prkdc, Nppb, Nova1, Gm26920, Spock3, Arhgap10, Galr2, Kcnj9, Acsl6, Tmem132a, Serpina10, Zic5, Zfp867, Bfsp1, Sfmbt1, Spidr, Reep2,
Dsn1, Ptms, Vmn2r2, Tmem109, Il18rap, Slc38a7, Pop5, Galnt4, Pbx3, Sohlh2, BC025920, Endov, Scn10a, Capn10, Spred3, Tshz3, Eda, Urod, Skor1, Stk39, Oprl1, Ezr, Or10a2, Pecam1, Trbj2-4,
H2ac8, Rnaseh1, Eid2, Rbbp7, Rtp4, Capn8, Ears2, Fem1b, Bphl, Mmp1a, Nsd2, Kif26b, Smr2l, Zzz3, Serpini1, Trim27, Cacna1c, Vtcn1, Phf11c, Lrcol1, Srrt, Gm20604, Sec24d, Far1, Smyd2,
Gstm6, Rwdd3, Trmt112, Slc13a3, Krt33a, Rrm2, Yars2, Chp1, Zfp30, Mlf1, Dusp29, Apol6, Arxes1, Defb15, Gnb1, Trav7n-4, Cinp, Abcb8, Atp6v1e1, Tpsg1, Arhgap18, Slc46a3, Sec61a1, Rbm42, Col28a1,
Fndc9, Stard9, AAdacl4fm3, Trim34a, Naf1, Psmc6, Eogt, Gm9922, 1700018F24Rik, Filip1, Htr3a, Gm43517, Nkx6-2, Hdc, Pla2g3, Sohlh1, Ppm1e, Plcl1, Tas1r2, Garem2, Dync1i1, 9530002B09Rik, Or1ad8, Lamtor4, Prex1,
Lrr1, Atp6v1h, Mtus2, Lce1a1, Lamb1, Rap2a, Atp1a2, Galnt2, Rbbp4, Ndufb6, B430203G13Rik, Gtpbp4, Tmem64, A730061H03Rik, C2cd4b, Wap, Gm3115, Ppp1r26, Cd1d2, Npc2, Tlr5, Hr, Exoc8, Foxi3, Krtap28-10,
Ypel3, Shoc1, Atg14, Jag2, Dgkd, Gm1587, Sgsh, Ralgps1, Aatk, Dctn6, Kirrel1, Zfp445, Ccdc88c, Zfp950, Or52s19, Slc43a3, Pea15a, Glt28d2, 4933421I07Rik, Alox15, Grina, Gpr137, Trim28, Psmg1, Lims1,
Rbfox3, Ercc6l, Tns4, Akr1a1, Wdr77, Saa2, Oc90, Gm20662, Muc15, Zmynd12, Efcab14, Atraid, Acaca, Maoa, Best3, Slc25a45, Mrgprb2, Slain1, Ppp2cb, Snx18, Hk2, Tmem25, Acadl, Mbd3, Cul9,
Dscam, Adcyap1r1, Eomes, Clvs2, Ccdc200, Hpca, Mob1a, Slfn9, Ndufs5, Cdc37, Slc44a2, Trav8n-2, Prph, Ct55, Rps15, Slc25a53, Brf2, Gfm2, Fam120c, Irx4, Olfml3, Smok2a, Cmip, Calm1, Slamf1,
Plxna4, Fgfbp1, Sncg, Zfp74, Nol11, Art3, Igfbp4, Srcap, Gas2l3, Erbb4, Zfhx2, Cox14, Cyb5d1, Brpf1, Hoxb6, Kap, Erbb3, Nudt10, Fyco1, Nceh1, Angptl8, Bbx, Pirb, Stx19, Vtn,
Numbl, Stom, Eloa, Shroom2, Coro1a, Hps5, Xpo5, Ptgds, Tmem26, Fam50b, Rab20, Arhgap29, Zcchc17, S100a3, F2, Aoc1, Qprt, Ace2, Tmem50a, Gm14326, Scai, Rnf144b, Dnajc6, Fam178b, Prr13,
Tnfrsf13b, Plekha7, Mfsd6, Capza2, Ubald1, Vmn1r78, Or4c15b, Spg11, Alpl, Itgbl1, Tmem265, Dysf, Or2t35, Diras1, Lancl3, Klhl40, N4bp2l1, Pttg1ip2, Or4c11c, Tmx4, Scn3a, Creld2, Bud31, Eme1, Insyn1,
Rnf125, Abra, Hras, Sh3tc2, Hadh, Eif3j1, Spryd3, Caap1, Pin1, Ptgfr, Ttll12, Bhlhb9, Dffa, Gm5617, Ccdc186, Foxc1, Spaca6, Sh3rf1, Tafa5, Slc61a1, Zbtb48, Capn12, Fbxl3, Cdc42bpb, Cdca2,
Mzb1, Dhdh, Tnfrsf13c, Actr6, Isyna1, Rrp15, Osbpl5, Arf4, Mc5r, Rcor1, Skida1, Sobp, Rps6ka1, Il12b, Ric1, Krt222, Mlycd, Gdap1l1, Vmn1r27, Zfp580, Ebf2, Cstf2t, Nrgn, Tnfrsf11a, Hba-x,
Ostc, Or5b124, Abcd1, Snx11, Egln2, Plpp7, Ybx1, Stambp, Uros, Aff4, Lipt2, Llph, Spdef, Igkv3-2, Ctnnal1, Gsta3, Vmn1r235, Ubr7, Mmut, Olah, Rimkla, Hnf4a, Or1e26, Mllt6, Dsg1b,
Smarca4, Vps51, Pbld1, Fzd10, Coxfa4l2, Gm17535, Agmat, Sack1e, Armc2, Btn2a2, Cyp27a1, Tbcel, Slc2a6, Zfp113, Drc4, Hic1, Foxe1, Xpot, Pdgfb, Epop, Zfp605, A630073D07Rik, Ndufa8, Etv1, BC034090,
Trbv29, Atp6ap2, Zfp2, Tacr1, Trem2, Chd5, Plg, Hs6st3, Pigk, Il1rn, Klk9, Gm28051, Mlh3, Ca3, Snupn, Robo3, Galt, Slc22a4, Hmbox1, Snx30, Pla2g2c, Gtf3a, Cenpw, Spopl, Psca,
Or7e165, Tmt1a, Zbtb11, Tmem145, Ddx54, Upf1, Brap, Grin2d, Paip2, Vmn2r51, Hoxc6, Calhm4, Nde1, Pabpn1l, Elfn2, Fkbp6, Atad2b, Nphp3, Krtap4-23, Ift122, Dad1, Or5t17, Colec12, Chfr, Slc25a47,
Ykt6, Mmp9, Max, Dlg1, Zfp1002, Fcrla, Sub1, Orai3, Sort1, Cd14, Abracl, Rnase12, Vps37d, Panx3, Gnl2, Serinc3, Lrp6, Pcnx2, Commd5, Hnrnpc, Bend5, Scoc, Traj49, Klk1b21, Acbd5,
Dmkn, Plcxd3, Mark4, Padi6, Plac8, Ido2, Zfp607b, Chml, Zfp61, Sat1, Igkv4-51, Ptprb, Slc25a35, Fam149a, Gm17324, Zfp780b, Pnma5, Smpx, Postn, Lfng, Dcaf11, Icam5, Shisa9, Fam72a, Prr12

Transcription factor: Ctcf (CCCTC-binding factor)
